Organism: Mus musculus
Source: miEAA, Cellular miRNAome Highly expressed mature

microRNAs (14):
- mmu-let-7c-5p
- mmu-miR-222-3p
- mmu-let-7i-5p
- mmu-miR-26a-5p
- mmu-let-7f-5p
- mmu-miR-21a-5p
- mmu-miR-27a-3p
- mmu-miR-127-3p
- mmu-miR-100-5p
- mmu-miR-92a-3p
- mmu-miR-92b-3p
- mmu-miR-30a-5p
- mmu-miR-181a-5p
- mmu-miR-22-3p

microRNA set: Highly expressed in Astrocyte
